VRK1 (Homo sapiens): relations recorded in MSigDB transcription factor motif sets

VRK1 has its expression controlled by CBFA2T2; CBFA2T3; MEIS1; RUNX1; STAT5A; STAT6.